cellulose 1,4-beta-cellobiosidase activity
Dictyostelium discoideum, Gene Ontology annotations

Catalysis of the hydrolysis of (1->4)-beta-D-glucosidic linkages in cellulose and cellotetraose, releasing cellobiose from the non-reducing ends of the chains.

Identifier: GO:0016162
Parent terms: is a hydrolase activity, hydrolyzing O-glycosyl compounds
Aspect: molecular function
Evidence codes: IBA biological aspect of ancestor; IDA direct assay

Genes annotated directly (1):
- DDB_G0268446 (cellobiohydrolase I): enables, IDA PMID:24240571; IDA PMID:27037126; IBA
